ZNF649 (Homo sapiens): relations recorded in curated interaction databases

ZNF649 interacts with BRF1 (BioGRID) [PMID 30413534]; CBX5 (IntAct/BioGRID) [PMID 20562864]; CUL3 (BioGRID) [PMID 35563538]; H3-3A (BioGRID) [PMID 36089195]; H3-3B (BioGRID) [PMID 36089195]; LMNA (IntAct) [PMID 32814053]; NOTCH2 (BioGRID) [PMID 33961781]; SMARCAD1 (BioGRID) [PMID 21549307]; SPRED1 (IntAct) [PMID 32814053]; SUV39H1 (IntAct/BioGRID) [PMID 23455924]; TRIM28 (BioGRID) [PMID 33961781, 35271311]; TRIM55 (IntAct/BioGRID) [PMID 31391242]; TRIM63 (IntAct/BioGRID) [PMID 31391242].